Disease: congenital disorder of deglycosylation 2
Species: Xenopus laevis
Database: Alliance of Genome Resources disease annotations
Description: A carbohydrate metabolic disorder characterized by variable associated features such as dysmorphic facies, impaired intellectual development, and brain anomalies, including polymicrogyria, interhemispheric cysts, hypothalamic hamartoma, callosal anomalies, and hypoplasia of brainstem and cerebellar vermis that has material basis in homozygous or compound heterozygous mutation in the MAN2C1 gene on chromosome 15q24.
Identifier: DOID:0060990
Synonyms: CDDG2; MAN2C1-RELATED DISORDER
Parent terms: is a autosomal recessive disease; is a congenital disorder of deglycosylation; is a intellectual disability; is a Facies; is a brain disease
Evidence codes: IEA electronic annotation

Associated genes (1):
- man2c1.L (mannosidase, alpha, class 2C, member 1 L homeolog): implicated via orthology, IEA based on MAN2C1 (Hsa)
